defense response to fungus
Bos taurus, Gene Ontology annotations

Reactions triggered in response to the presence of a fungus that act to protect the cell or organism.

Identifier: GO:0050832
Synonyms: defence response to fungi; defence response to fungus; defense response to fungi
Parent terms: is a defense response; is a response to fungus
Child terms with annotated genes: antifungal humoral response (3); antifungal innate immune response (11); neutrophil-mediated killing of fungus (1)
Aspect: biological process
Evidence codes: IBA biological aspect of ancestor; IDA direct assay; IEA electronic annotation; ISS sequence or structural similarity

Genes annotated directly (6):
- ARHGEF40 (Rho guanine nucleotide exchange factor 40): involved in, IBA
- CHGA (chromogranin A): involved in, IDA PMID:10753865; IDA PMID:15723172
- CLEC6A (C-type lectin domain containing 6A): involved in, ISS
- HRG (histidine rich glycoprotein): involved in, IEA; ISS
- JAGN1 (jagunal homolog 1): involved in, ISS; IEA
- LOC783267 (ribonuclease 7): involved in, IBA

Genes annotated directly: involved in, IEA (5):
- MPO (myeloperoxidase)
- IL17RC (interleukin 17 receptor C)
- IL17A (interleukin 17A)
- GPR15LG (G protein-coupled receptor 15 ligand)
- S100A12 (S100 calcium binding protein A12)

Further genes annotated to more specific terms (13):
- CLEC4E (C-type lectin domain family 4 member E)
- GAPDH (glyceraldehyde-3-phosphate dehydrogenase)
- ELANE (elastase, neutrophil expressed)
- PLCG2 (phospholipase C gamma 2)
- CLEC4D (C-type lectin domain family 4 member D)
- CX3CR1 (C-X3-C motif chemokine receptor 1)
- MYO1F (myosin IF)
- CLEC4A (C-type lectin domain family 4 member A)
- CLEC7A (C-type lectin domain containing 7A)
- CARD9 (caspase recruitment domain family member 9)
- FAM3A (FAM3 metabolism regulating signaling molecule A)
- LTF (lactotransferrin)
- DEFB114 (defensin beta 114)
